cdk6
Homo sapiens, Harmonizome dataset GeneRIF Biological Term Annotations

cyclin-dependent kinase 6. The protein encoded by this gene is a member of the cyclin-dependent protein kinase (CDK) family. CDK family members are highly similar to the gene products of Saccharomyces cerevisiae cdc28, and Schizosaccharomyces pombe cdc2, and are known to be important regulators of cell cycle progression. This kinase is a catalytic subunit of the protein kinase complex that is important for cell cycle G1 phase progression and G1/S transition. The activity of this kinase first appears in mid-G1 phase, which is controlled by the regulatory subunits including D-type cyclins and members of INK4 family of CDK inhibitors. This kinase, as well as CDK4, has been shown to phosphorylate, and thus regulate the activity of, tumor suppressor protein Rb. Expression of this gene is up-regulated in some types of cancer. Multiple alternatively spliced variants, encoding the same protein, have been identified. [provided by RefSeq, Nov 2009] (NCBI Entrez Gene Database, 1021)

Set type: biological term
Association: gene-biological term associations from literature-supported statements describing functions of genes
Measurement: association by literature curation

Genes (57):
AR, CCND1, CCND2, CCND3, CCNE1, CDC25A, CDC37, CDC42, CDK2, CDK4, CDK6, CDK7, CDKN1A, CDKN1B, CDKN2A, CLCN3, EYA2, FOXM1, GAS5, GPER1, KITLG, MIR105-1, MIR105-2, MIR107, MIR124-1,
MIR137, MIR145, MIR191, MIR195, MIR200A, MIR214, MIR218-1, MIR29A, MIR33A, MIR34A, MIR34C, MIR378A, MIR449B, MIR4516, MIR504, MIR506, NFATC1, PAK1, PRKN, PTPN6, RB1, RGS19, SAMHD1, SATB1, SH3RF1,
SP1, STAT3, TARDBP, TLR4, TNF, UBE2N, XRCC1
